GO term: glutamate-gated calcium ion channel activity
Species: Xenopus laevis
Database: Gene Ontology annotations
Description: Enables the transmembrane transfer of a calcium ion by a channel that opens when glutamate has been bound by the channel complex or one of its constituent parts.
Identifier: GO:0022849
Parent terms: is a glutamate-gated receptor activity; is a ligand-gated calcium channel activity
Aspect: molecular function
Evidence codes: ISS sequence or structural similarity

Genes annotated directly (3):
- grik2.S (glutamate receptor, ionotropic, kainate 2 S homeolog): enables, ISS
- grin1.L (glutamate ionotropic receptor NMDA type subunit 1 L homeolog): enables, ISS
- grin2a.L (glutamate receptor, ionotropic, N-methyl D-aspartate 2A L homeolog): enables, ISS
